# Left bundle branch block

Organism: Homo sapiens
Source: Human Phenotype Ontology gene annotations

A conduction block of the left branch of the bundle of His. This manifests as a generalized disturbance of QRS morphology on EKG.

Genes with this phenotype in their diseases (16):
- ACTC1 (actin alpha cardiac muscle 1): hypertrophic cardiomyopathy 11 (OMIM:612098, 2/14)
- CTNNA3 (catenin alpha 3): arrhythmogenic right ventricular dysplasia 13 (OMIM:615616, 2/5)
- MYBPC3 (myosin binding protein C3): hypertrophic cardiomyopathy 4 (OMIM:115197)
- PSEN1 (presenilin 1): dilated cardiomyopathy 1U (OMIM:613694, 1/3)
- EMD (emerin): dilated cardiomyopathy 3C (OMIM:301163, 3/3)
- POLG2 (DNA polymerase gamma 2, accessory subunit): progressive external ophthalmoplegia with mitochondrial DNA deletions, autosomal dominant 4 (OMIM:610131, 1/1)
- FLNC (filamin C): hypertrophic cardiomyopathy 26 (OMIM:617047, 1/8)
- LDB3 (LIM domain binding 3): dilated cardiomyopathy 1C (OMIM:601493, 1/13)
- DSG2 (desmoglein 2): dilated cardiomyopathy 1BB (OMIM:612877, 1/1)
- PSEN2 (presenilin 2): dilated cardiomyopathy 1V (OMIM:613697, 1/18)
- NRAP (nebulin related anchoring protein): dilated cardiomopathy 2N (OMIM:621595, 1/1)
- MYOZ2 (myozenin 2): hypertrophic cardiomyopathy 16 (OMIM:613838, 1/8)
- SCN5A (sodium voltage-gated channel alpha subunit 5): dilated cardiomyopathy 1E (OMIM:601154, 1/21)
- MYL2 (myosin light chain 2): hypertrophic cardiomyopathy 10 (OMIM:608758, 1/7)
- PRKAG2 (protein kinase AMP-activated non-catalytic subunit gamma 2): hypertrophic cardiomyopathy 6 (OMIM:600858, 1/5)
- CDH2 (cadherin 2): arrhythmogenic right ventricular dysplasia, familial, 14 (OMIM:618920, 4/7)

Further genes annotated to more specific terms (4):
TRPM4 TNNI3K LMNA TNNC1

Identifier: HP:0011713
Parent terms: is a Bundle branch block
Child terms with annotated genes: Left posterior fascicular block (1); Left anterior fascicular block (8)
